Organism: Gallus gallus
Source: Gene Ontology annotations
Aspect: biological process
Evidence codes: IBA biological aspect of ancestor; IEA electronic annotation

Genes annotated directly (3):
- GCDH (glutaryl-CoA dehydrogenase): involved in, IBA; IEA
- LOC121108947 (medium-chain specific acyl-CoA dehydrogenase, mitochondrial): involved in, IBA; IEA
- A0A8V0Z9H7: involved in, IBA; IEA

Genes annotated directly: involved in, IBA (4):
- LOC420562 (probable acyl coa dehydrogenase 6-like)
- ACADL (acyl-CoA dehydrogenase, long chain)
- ACAD11 (acyl-CoA dehydrogenase family member 11)
- A0A8V0XAT8

GO term: fatty acid beta-oxidation using acyl-CoA dehydrogenase
A fatty acid beta-oxidation pathway in which the initial step of each oxidation cycle, which converts an acyl-CoA to a trans-2-enoyl-CoA, is catalyzed by acyl-CoA dehydrogenase; the electrons removed by oxidation pass through the respiratory chain to oxygen and leave H2O as the product. Fatty acid beta-oxidation begins with the addition of coenzyme A to a fatty acid, and ends when only two or three carbons remain (as acetyl-CoA or propionyl-CoA respectively).
Identifier: GO:0033539
Parent terms: is a fatty acid beta-oxidation
